Phenotype: metathoracic tarsal segment
Species: Drosophila melanogaster
Database: FlyBase phenotype annotations (phenotypic class, or the anatomical structure affected)
Description: Any tarsal segment (FBbt:00004646) that is part of some metathoracic segment (FBbt:00000019).
Identifier: FBbt:00004712
Parent terms: is a tarsal segment; part of metathoracic tarsus
Child terms with annotated genes: metathoracic metatarsus (7); metathoracic tarsal segment 2 (4); metathoracic tarsal segment 3 (4); metathoracic tarsal segment 4 (4); metathoracic tarsal segment 5 (4); metathoracic tarsal bristle (3)

Genes whose perturbation gives this phenotype (5):
- l(2)gd1 (lethal (2) giant discs 1): l(2)gd1<3> (pharate adult stage) PMID:7781886
- mfs(3)G (male female sterile G): mfs(3)G<1>
- pb (proboscipedia): pb<hs.PP> PMID:9362475
- ss (spineless): ss<a40aw> PMID:9449463
- wiser (wings scalloped-eyes rough): wiser<ts1> PMID:18536996

Further genes annotated to more specific terms (13):
- sno (strawberry notch)
- dachs (dachs)
- vlc (vulcan)
- HnRNP-K (Heterogeneous nuclear ribonucleoprotein K)
- Ubx (Ultrabithorax)
- wg (wingless)
- dac (dachshund)
- Pcl (Polycomblike)
- bab1 (bric a brac 1)
- kis (kismet)
- l(2)05271b
- ex (expanded)
- Gug (Grunge)
